# obesity (part 1 of 2)

Organism: Rattus norvegicus
Source: Alliance of Genome Resources disease annotations
Evidence codes: IAGP association of genotype and phenotype; IDA direct assay; IEA electronic annotation; IEP expression pattern; IMP mutant phenotype

An overnutrition that is characterized by excess body fat, traditionally defined as an elevated ratio of weight to height (specifically 30 kilograms per meter squared), has material basis in a multifactorial etiology related to excess nutrition intake, decreased caloric utilization, and genetic susceptibility, and possibly medications and certain disorders of metabolism, endocrine function, and mental illness.

Associated genes (529):
- Aacs: marker, IEP PMID:19219059
- Abca1: implicated via orthology, IEA based on ABCA1 (Hsa) | marker, IEP PMID:25612518
- Abcg5 (ATP binding cassette subfamily G member 5): marker, IEP PMID:25612518
- Abcg8: implicated via orthology, IEA based on ABCG8 (Hsa)
- Abhd4: implicated via orthology, IEA based on puml (Dme)
- Abhd5: implicated via orthology, IEA based on puml (Dme)
- Acacb: marker, IEP PMID:33310031
- Acat1: implicated via orthology, IEA based on kat-1 (Cel)
- Ace: marker, IEP PMID:19361967 | implicated via orthology, IEA based on ACE (Hsa)
- Acox1: marker, IEP PMID:30298849
- Acp1: implicated via orthology, IEA based on ACP1 (Hsa)
- Acsl1 (acyl-CoA synthetase long-chain family member 1): marker, IEP PMID:1543733 | marker via orthology, IEA based on ACSL1 (Hsa)
- Ada: marker via orthology, IEA based on ADA (Hsa)
- Adamts20: implicated via orthology, IEA based on gon-1 (Cel)
- Adamts9: implicated via orthology, IEA based on gon-1 (Cel)
- Adarb1 (adenosine deaminase, RNA-specific, B1): implicated, IMP PMID:17567573
- Adcy3: implicated via orthology, IEA based on ADCY3 (Hsa)
- Adipoq: marker via orthology, IEA based on ADIPOQ (Hsa) | marker, IEP PMID:16092047; IEP PMID:23731386
- Adipor1: marker via orthology, IEA based on ADIPOR1 (Hsa) | marker, IEP PMID:16483885
- Adipor2: marker, IEP PMID:23838384; IEP PMID:16483885; IEP PMID:30131158; 1 more
- Adm: marker via orthology, IEA based on ADM (Hsa)
- Adora1: marker via orthology, IEA based on ADORA1 (Hsa)
- Adra2b (adrenoceptor alpha 2B): implicated via orthology, IEA based on ADRA2B (Hsa)
- Adrb2: implicated via orthology, IEA based on ADRB2 (Hsa)
- Adrb3: implicated via orthology, IEA based on ADRB3 (Hsa)
- Aff4: implicated via orthology, IEA based on AFF4 (Hsa)
- Ager: marker via orthology, IEA based on AGER (Hsa)
- Agrp: marker, IEP PMID:18001323 | marker via orthology, IEA based on AGRP (Hsa)
- Agt: implicated via orthology, IEA based on AGT (Hsa)
- Ahi1: marker via orthology, IEA based on AHI1 (Hsa)
- Ahsg: marker via orthology, IEA based on AHSG (Hsa)
- Ak1: marker via orthology, IEA based on AK1 (Hsa)
- Akr1c1: marker via orthology, IEA based on AKR1C1 (Hsa), AKR1C2 (Hsa)
- Akr1c12l1 (aldo-keto reductase family 1, member C12-like 1): marker via orthology, IEA based on AKR1C1 (Hsa), AKR1C2 (Hsa)
- Akr1c13: marker via orthology, IEA based on AKR1C1 (Hsa), AKR1C2 (Hsa)
- Akr1c14: marker via orthology, IEA based on AKR1C1 (Hsa), AKR1C2 (Hsa)
- Akr1c19: marker via orthology, IEA based on AKR1C1 (Hsa), AKR1C2 (Hsa)
- Akr1c2: marker via orthology, IEA based on AKR1C2 (Hsa)
- Akr1c3l1: marker via orthology, IEA based on AKR1C1 (Hsa), AKR1C2 (Hsa)
- Akt2: marker, IEP PMID:18508911 | marker via orthology, IEA based on AKT2 (Hsa)
- Aldh1a1: implicated via orthology, IEA based on alh-1 (Cel)
- Aldh1a2 (aldehyde dehydrogenase 1 family, member A2): implicated via orthology, IEA based on alh-1 (Cel)
- Aldh1b1: implicated via orthology, IEA based on alh-1 (Cel)
- Aldh2: implicated via orthology, IEA based on alh-1 (Cel)
- Alms1: implicated via orthology, IEA based on Alms1 (Mmu)
- Alox12: marker, IEP PMID:20978234
- Alox5ap (arachidonate 5-lipoxygenase activating protein): marker via orthology, IEA based on ALOX5AP (Hsa)
- Amh: marker via orthology, IEA based on AMH (Hsa)
- Angptl6: implicated via orthology, IEA based on Angptl6 (Mmu)
- Ankrd26 (ankyrin repeat domain 26): implicated via orthology, IEA based on Ankrd26 (Mmu)
- Aoc3: implicated, IMP PMID:17977742
- Apln: marker, IEP PMID:17594060
- Apoa1: marker via orthology, IEA based on APOA1 (Hsa)
- Apoa2: marker via orthology, IEA based on APOA2 (Hsa)
- Apob (apolipoprotein B): marker via orthology, IEA based on APOB (Hsa)
- Apobec1: marker, IEP PMID:8781289
- Apoc1: implicated via orthology, IEA based on APOC1 (Hsa)
- Apoc2: marker via orthology, IEA based on APOC2 (Hsa)
- Apoc3: marker via orthology, IEA based on APOC3 (Hsa)
- Apod: implicated via orthology, IEA based on APOD (Hsa)
- Apoe: marker via orthology, IEA based on APOE (Hsa)
- App: marker via orthology, IEA based on APP (Hsa)
- Ar: implicated via orthology, IEA based on Ar (Mmu); IEA based on AR (Hsa)
- Asip: implicated via orthology, IEA based on a (Mmu)
- Atp4b: implicated, IDA PMID:25822172
- Atp5f1b: implicated, IDA PMID:26880535
- Atp5f1c: marker via orthology, IEA based on ATP5F1C (Hsa)
- Atp5f1d: implicated, IDA PMID:27874268
- Azgp1: marker via orthology, IEA based on AZGP1 (Hsa) | marker, IEP PMID:19934249; IEP PMID:21136593
- B2m: marker via orthology, IEA based on B2M (Hsa)
- Bad (BCL2-associated agonist of cell death): marker, IEP PMID:18070754
- Bbs1: implicated via orthology, IEA based on BBS1 (Hsa), Bbs1 (Mmu), bbs-1 (Cel)
- Bbs2 (Bardet-Biedl syndrome 2): implicated via orthology, IEA based on BBS2 (Hsa)
- Bbs4: implicated via orthology, IEA based on Bbs4 (Mmu); IEA based on BBS4 (Hsa)
- Bcl2: marker, IEP PMID:18202171
- Bdnf: marker via orthology, IEA based on BDNF (Hsa)
- Bmp5: implicated via orthology, IEA based on gbb (Dme)
- Bmp6 (bone morphogenetic protein 6): implicated via orthology, IEA based on gbb (Dme)
- Bmp7: implicated via orthology, IEA based on gbb (Dme)
- Bmp8a: implicated via orthology, IEA based on gbb (Dme)
- Bmp8b (bone morphogenetic protein 8b): implicated via orthology, IEA based on gbb (Dme)
- Bnip3: marker, IEP PMID:18070754
- C3: implicated, IDA PMID:23118029
- C5ar1: implicated, IDA PMID:23118029
- Ca3 (carbonic anhydrase 3): marker, IEP PMID:8476041
- Cadm2: implicated via orthology, IEA based on CADM2 (Hsa)
- Canx: marker via orthology, IEA based on CANX (Hsa)
- Capn1: implicated via orthology, IEA based on CalpA (Dme)
- Capn10 (calpain 10): implicated via orthology, IEA based on CAPN10 (Hsa)
- Capn11: implicated via orthology, IEA based on CalpA (Dme)
- Capn12 (calpain 12): implicated via orthology, IEA based on CalpA (Dme)
- Capn2: implicated via orthology, IEA based on CalpA (Dme)
- Capn3: implicated via orthology, IEA based on CalpA (Dme)
- Capn8: implicated via orthology, IEA based on CalpA (Dme)
- Capn9: implicated via orthology, IEA based on CalpA (Dme)
- Cartpt: marker, IEP PMID:32049029 | implicated via orthology, IEA based on CARTPT (Hsa)
- Cav1 (caveolin 1): marker, IEP PMID:22492718
- Cav2: marker, IEP PMID:22492718
- Cckar: implicated, IAGP PMID:9530226 | implicated via orthology, IEA based on CCKAR (Hsa)
- Ccl12 (C-C motif chemokine ligand 12): marker via orthology, IEA based on CCL2 (Hsa), CCL7 (Hsa)
- Ccl2: marker, IEP PMID:18469848 | marker via orthology, IEA based on CCL2 (Hsa)
- Ccl4: marker, IEP PMID:21862610
- Ccl5: marker, IEP PMID:18469848
- Ccl7: marker via orthology, IEA based on CCL7 (Hsa)
- Ccr3: marker via orthology, IEA based on CCR3 (Hsa)
- Cd163: marker via orthology, IEA based on CD163 (Hsa)
- Cd36: marker, IEP PMID:20435456; IEP PMID:23743348 | implicated, IMP PMID:25477422
- Cd40: implicated, IDA PMID:21670556
- Cd40lg: marker via orthology, IEA based on CD40LG (Hsa)
- Cdk4: implicated via orthology, IEA based on CDK4 (Hsa)
- Cdkn1b: marker, IEP PMID:23357529
- Cdkn2a (cyclin-dependent kinase inhibitor 2A): marker, IEP PMID:22194422
- Cfd: marker via orthology, IEA based on CFD (Hsa) | marker, IEP PMID:2197880
- Cidea: implicated via orthology, IEA based on CIDEA (Hsa)
- Cnr1 (cannabinoid receptor 1): implicated, IMP PMID:19325539 | marker, IEP PMID:31258545 | implicated via orthology, IEA based on CNR1 (Hsa)
- Cntf: implicated via orthology, IEA based on CNTF (Hsa)
- Col1a1: marker, IEP PMID:28746409
- Col3a1: marker, IEP PMID:28746409
- Col4a1 (collagen type IV alpha 1 chain): marker, IEP PMID:28746409
- Comt: implicated via orthology, IEA based on COMT (Hsa)
- Coro7: implicated via orthology, IEA based on pod1 (Dme)
- Cox8b (cytochrome c oxidase, subunit VIIIb): implicated, IDA PMID:16027000
- Cpb2 (carboxypeptidase B2): marker via orthology, IEA based on CPB2 (Hsa)
- Cpe: implicated via orthology, IEA based on CPE (Hsa), Cpe (Mmu)
- Cps1: marker, IEP PMID:15481768
- Cpt1a: marker, IEP PMID:16751799; IEP PMID:33310031
- Crh: implicated via orthology, IEA based on CRH (Hsa) | implicated, IDA PMID:11564446; IDA PMID:10997635
- Crhbp: marker, IEP PMID:10600923
- Crhr1: implicated via orthology, IEA based on CRHR1 (Hsa)
- Crp: marker, IEP PMID:25612518 | marker via orthology, IEA based on CRP (Hsa)
- Cst3: marker via orthology, IEA based on CST3 (Hsa) | marker, IEP PMID:18946178
- Ctnnb1: implicated via orthology, IEA based on arm (Dme)
- Ctsc: marker, IEP PMID:3705543
- Cx3cr1: implicated via orthology, IEA based on CX3CR1 (Hsa)
- Cyp27b1: implicated via orthology, IEA based on CYP27B1 (Hsa)
- Cyp2b1: marker, IEP PMID:18589557
- Cyp2e1: marker, IEP PMID:17049493
- Cyp2r1: implicated via orthology, IEA based on CYP2R1 (Hsa)
- Dchs1: implicated via orthology, IEA based on ds (Dme)
- Dchs2: implicated via orthology, IEA based on ds (Dme)
- Dcn (decorin): marker, IEP PMID:17244723
- Ddi2: implicated via orthology, IEA based on Rsc1a1 (Mmu)
- Defb1: marker, IEP PMID:11340353
- Degs1 (delta(4)-desaturase, sphingolipid 1): implicated via orthology, IEA based on ifc (Dme)
- Degs1l1 (delta(4)-desaturase, sphingolipid 1 like 1): implicated via orthology, IEA based on ifc (Dme)
- Degs1l2: implicated via orthology, IEA based on ifc (Dme)
- Degs2: implicated via orthology, IEA based on ifc (Dme)
- Dgat1: implicated via orthology, IEA based on DGAT1 (Hsa)
- Dhx33: implicated via orthology, IEA based on let-355 (Cel)
- Dio2: implicated via orthology, IEA based on DIO2 (Hsa)
- Dnajc27: implicated via orthology, IEA based on DNAJC27 (Hsa)
- Drd1: marker, IEP PMID:15983225 | implicated, IDA PMID:17191082
- Drd2: marker, IEP PMID:18477764 | implicated via orthology, IEA based on DRD2 (Hsa)
- Drd4: marker, IEP PMID:20810614
- Edn1: implicated via orthology, IEA based on EDN1 (Hsa)
- Ehd1: marker, IEP PMID:21365757
- Eif6: implicated via orthology, IEA based on eif-6 (Cel)
- Eif6-ps1: implicated via orthology, IEA based on eif-6 (Cel)
- Enpp1 (ectonucleotide pyrophosphatase/phosphodiesterase 1): implicated via orthology, IEA based on ENPP1 (Hsa)
- Esr1: implicated, IDA PMID:22230815
- Esr2: implicated, IDA PMID:22230815
- Esrra: implicated via orthology, IEA based on ESRRA (Hsa)
- Etv1: implicated via orthology, IEA based on Ets96B (Dme)
- Etv4: implicated via orthology, IEA based on Ets96B (Dme)
- Etv5: implicated via orthology, IEA based on Ets96B (Dme)
- F2: marker via orthology, IEA based on F2 (Hsa) | implicated, IDA PMID:23628972
- F7 (coagulation factor VII): implicated via orthology, IEA based on F7 (Hsa)
- Faah: implicated via orthology, IEA based on FAAH (Hsa)
- Fabp2: implicated via orthology, IEA based on FABP2 (Hsa)
- Fabp3: marker via orthology, IEA based on FABP3 (Hsa)
- Fadd: marker, IEP PMID:18202171
- Fads1: marker, IEP PMID:8446010
- Fam120a: implicated via orthology, IEA based on FAM120A (Hsa)
- Fasn: marker via orthology, IEA based on FASN (Hsa)
- Fat4: implicated via orthology, IEA based on ft (Dme)
- Fgfr1: marker, IEP PMID:21430024 | marker via orthology, IEA based on FGFR1 (Hsa)
- Fgg: marker, IEP PMID:22134356
- Fjx1: implicated via orthology, IEA based on fj (Dme)
- Flii: implicated via orthology, IEA based on fliI (Dme)
- Foxc2: implicated via orthology, IEA based on FOXC2 (Hsa)
- Foxo3: marker, IEP PMID:16467659
- Fto: implicated via orthology, IEA based on FTO (Hsa) | marker, IEP PMID:32420297; IEP PMID:35945320
- G6pd (glucose-6-phosphate dehydrogenase): marker, IEP PMID:19230846
- Gabra6: implicated, IAGP PMID:12080446
- Gal: marker via orthology, IEA based on GAL (Hsa)
- Galp: marker, IEP PMID:15256810
- Galr1: implicated via orthology, IEA based on GALR1 (Hsa)
- Gapdh: marker, IEP PMID:27987997
- Gck: implicated, IDA PMID:21239437
- Gckr: implicated via orthology, IEA based on GCKR (Hsa)
- Gfpt1: implicated via orthology, IEA based on GFPT1 (Hsa)
- Ghrl: implicated via orthology, IEA based on GHRL (Hsa)
- Ghsr (growth hormone secretagogue receptor): implicated via orthology, IEA based on GHSR (Hsa)
- Gip: marker via orthology, IEA based on GIP (Hsa) | marker, IEP PMID:18063845
- Gipr: marker via orthology, IEA based on GIPR (Hsa)
- Gja5: marker, IEP PMID:18324386
- Glp1r: implicated via orthology, IEA based on GLP1R (Hsa) | marker, IEP PMID:15279492
- Glrx: marker, IEP PMID:23404913
- Glul: implicated, IDA PMID:15481771
- Gna11: implicated via orthology, IEA based on Gαq (Dme)
- Gna14: implicated via orthology, IEA based on Gαq (Dme)
- Gnaq: implicated via orthology, IEA based on Gαq (Dme)
- Gnas: implicated via orthology, IEA based on GNAS (Hsa)
- Gng10-ps1 (G protein subunit gamma 10, pseudogene 1): implicated via orthology, IEA based on Gγ1 (Dme)
- Gng12: implicated via orthology, IEA based on Gγ1 (Dme)
- Gng14: implicated via orthology, IEA based on Gγ1 (Dme)
- Gng3: implicated via orthology, IEA based on Gγ1 (Dme)
- Gng4: implicated via orthology, IEA based on Gγ1 (Dme)
- Gng5: implicated via orthology, IEA based on Gγ1 (Dme)
- Gng5-ps3: implicated via orthology, IEA based on Gγ1 (Dme)
- Gng5-ps4: implicated via orthology, IEA based on Gγ1 (Dme)
- Gng7: implicated via orthology, IEA based on Gγ1 (Dme)
- Gng8: implicated via orthology, IEA based on Gγ1 (Dme)
- Gnl3: implicated via orthology, IEA based on nst-1 (Cel)
- Gnl3l (G protein nucleolar 3 like): implicated via orthology, IEA based on nst-1 (Cel)
- Gnrhr: implicated via orthology, IEA based on AkhR (Dme)
- Gorasp1: implicated via orthology, IEA based on Grasp65 (Dme)
- Gorasp2: implicated via orthology, IEA based on Grasp65 (Dme)
- Got2: marker, IEP PMID:23743348
- Gpam (glycerol-3-phosphate acyltransferase, mitochondrial): marker, IEP PMID:9032096
- Gpr12 (G protein-coupled receptor 12): implicated via orthology, IEA based on Gpr12 (Mmu)
- Gpx1: marker, IEP PMID:30298849
- Gpx3 (glutathione peroxidase 3): marker, IEP PMID:19212806; IEP PMID:21535898; IEP PMID:21862610; 1 more
- Gsta1: implicated via orthology, IEA based on gst-10 (Cel)
- Gsta3: implicated via orthology, IEA based on gst-10 (Cel)
- Gsta4: implicated via orthology, IEA based on gst-10 (Cel)
- Gsta6 (glutathione S-transferase alpha 6): implicated via orthology, IEA based on gst-10 (Cel)
- Gstm1: implicated via orthology, IEA based on gst-10 (Cel)
- Gstm2: implicated via orthology, IEA based on gst-10 (Cel)
- Gstm3: implicated via orthology, IEA based on gst-10 (Cel)
- Gstm4: implicated via orthology, IEA based on gst-10 (Cel)
- Gstm5: implicated via orthology, IEA based on gst-10 (Cel)
- Gstm7: implicated via orthology, IEA based on gst-10 (Cel)
- Gstp1: implicated via orthology, IEA based on gst-10 (Cel)
- Gstp3: implicated via orthology, IEA based on gst-10 (Cel)
- Gstt1 (glutathione S-transferase theta 1): marker, IEP PMID:31063713
- Gucy2c: implicated via orthology, IEA based on Gucy2c (Mmu)
- Hadh: marker, IEP PMID:16088331
- Hcrt: marker, IEP PMID:12560202 | marker via orthology, IEA based on HCRT (Hsa)
- Hdac4: marker via orthology, IEA based on HDAC4 (Hsa)
- Hdac6: implicated via orthology, IEA based on HDAC6 (Dme)
- Hfe: implicated via orthology, IEA based on HFE (Hsa)
- Hgf: marker via orthology, IEA based on HGF (Hsa)
- Hif1a: marker via orthology, IEA based on HIF1A (Hsa)
- Hk1: implicated via orthology, IEA based on HK1 (Hsa) | implicated, IDA PMID:12524468
- Hk2: implicated via orthology, IEA based on HK2 (Hsa) | marker, IEP PMID:16555472
- Hmgcs1: marker, IEP PMID:1685984
- Hnf4a: implicated via orthology, IEA based on nhr-49 (Cel)
- Hnf4g: implicated via orthology, IEA based on nhr-49 (Cel)
- Hp: marker, IEP PMID:17161237 | marker via orthology, IEA based on HP (Hsa) | implicated, IDA PMID:19917068
- Hrh3: implicated, IDA PMID:17189541
- Hsd11b1: implicated, IDA PMID:15131764 | marker via orthology, IEA based on HSD11B1 (Hsa)
- Hsd11b2: marker, IEP PMID:17208436 | implicated via orthology, IEA based on HSD11B2 (Hsa)
- Hsd17b12: implicated via orthology, IEA based on let-767 (Cel)
- Hsd17b4: implicated via orthology, IEA based on dhs-28 (Cel), maoc-1 (Cel)
- Hsdl1: implicated via orthology, IEA based on let-767 (Cel)
- Hspa1b: implicated via orthology, IEA based on HSPA1B (Hsa)
- Htr1b: marker, IEP PMID:10564740
- Htr2a: implicated via orthology, IEA based on HTR2A (Hsa)
- Htr2c: implicated via orthology, IEA based on HTR2C (Hsa)
- Icam1: marker via orthology, IEA based on ICAM1 (Hsa) | marker, IEP PMID:20973827
- Ifng: marker, IEP PMID:19575934
- Igf1r: marker, IEP PMID:11009458
- Igfbp2: implicated via orthology, IEA based on IGFBP2 (Hsa)
- Igfbp3: marker, IEP PMID:22067319
- Igfbp6: implicated via orthology, IEA based on IGFBP6 (Hsa)
- Il10: marker via orthology, IEA based on IL10 (Hsa) | marker, IEP PMID:18787467
- Il15: marker via orthology, IEA based on IL15 (Hsa)
- Il18: marker, IEP PMID:20490358
- Il1b: marker, IEP PMID:20490358 | marker via orthology, IEA based on IL1B (Hsa)
- Il1rn: marker via orthology, IEA based on IL1RN (Hsa)
- Il3: marker via orthology, IEA based on IL3 (Hsa)
- Il6: marker, IEP PMID:35202642; IEP PMID:21826222 | implicated via orthology, IEA based on IL6 (Hsa)
- Il6r: implicated via orthology, IEA based on IL6R (Hsa) | marker via orthology, IEA based on IL6R (Hsa)
- Inpp5e: marker, IEP PMID:23349329
- Inppl1: implicated via orthology, IEA based on INPPL1 (Hsa)
- Ins1: implicated via orthology, IEA based on INS (Hsa)
- Ins2: implicated via orthology, IEA based on INS (Hsa)

Identifier: DOID:9970
Synonyms: obesity disorder
Parent terms: is a overnutrition; is a Overweight
Child terms with annotated genes: Borjeson-Forssman-Lehmann syndrome (1); early-onset obesity, adrenal insufficiency, and red hair (1); MEHMO syndrome (2); Wilson-Turner syndrome (2); Clark-Baraitser syndrome (1); Cohen syndrome (3); proprotein convertase 1/3 deficiency (1); morbid obesity (27); Prader-Willi syndrome (8); Abdominal Obesity (23)
